Organism: Homo sapiens
Source: Harmonizome dataset GO Biological Process Annotations 2015
Set type: biological process

Genes (29):
EXTL2, CANT1, EXT2, NDST1, IGF1, EXTL3, GAL3ST4, CHST9, CSGALNACT1, B3GAT3, CSGALNACT2, BMPR2, BMPR1B, NDST2, HS3ST3B1, NDST4, GLCE, CYTL1, EXTL1, CHST8, PXYLP1, EXT1, XYLT2, NDST3, B3GALT6,
XYLT1, GAL3ST3, DSE, FOXL1

Set: proteoglycan biosynthetic process
The chemical reactions and pathways resulting in the formation of proteoglycans, any glycoprotein in which the carbohydrate units are glycosaminoglycans. (Gene Ontology, GO_0030166)
Link: http://amigo.geneontology.org/amigo/term/GO:0030166
